Organism: Caenorhabditis elegans
Source: WormBase anatomy annotations

Genes expressed here (5):
- hlh-2 (Helix-loop-helix protein hlh-2): WBPaper00033102
- him-4 (EGF-like domain-containing protein;Ig-like domain-containing protein): WBPaper00004627
- ten-1 (EGF-like domain-containing protein;Teneurin-1;Tox-GHH domain-containing protein): WBPaper00025239 | enriched, WBPaper00048690
- exc-9 (Cysteine-rich protein 1): WBPaper00031650
- lag-2 (Protein lag-2): WBPaper00005116

Genes expressed here: enriched, WBPaper00048690 (616):
C47D12.5, K06A1.2, sws-1, fcd-2, ncr-2, ced-6, wee-1.3, C49F5.6, T27A1.1, F35B3.3, hen-1, brd-1, F19B10.2, F48A11.4, pole-1, F23C8.1, ska-3, rif-1.1, dsh-2, fbxl-2, cdt-2, sel-7, dnsn-1, nhr-18, M60.7,
ceh-1, cdt-1, sma-10, gpa-4, C33A11.2, Y54G2A.36, F02E11.3, gpr-1, nhr-163, btb-10, T14G8.2, K05C4.10, Y81B9A.2, tsp-13, Y11D7A.7, algn-6, M01G12.14, pes-8, jmjd-3.3, R04B5.7, F31B9.3, rnh-1.2, inx-9, col-181, F47G3.3,
hpr-17, C28C12.1, F59E11.6, T21D12.7, slc-36.3, hhat-2, C42C1.3, elo-7, C36B7.2, mina-1, F26F4.5, ung-1, pch-2, ctf-4, irk-2, F48G7.10, duo-1, set-21, F23C8.8, K03B8.8, atm-1, ZK1248.17, san-1, F19B10.1, dna-2,
cip-2A, clec-119, C05B5.5, H12D21.10, K08H2.4, chl-1, F49E2.2, sys-1, F53E10.5, zip-7, ZK177.11, W01C9.2, pho-10, nta-1, cec-2, C31H5.7, H03G16.5, Y97E10AL.1, exo-1, trul-1, psf-3, C18E3.1, C01G6.3, K10D3.6, npp-22,
nhr-140, wht-6, R10E11.9, Y66C5A.2, R119.5, fbxb-7, Y38H6C.15, C39E6.2, T22F3.12, set-10, fbxa-143, B0212.3, clec-147, T24C12.1, F13A7.14, K06B9.4, F53C3.8, tdpt-1, F42A8.1, F28B12.1, gly-6, nhr-139, clc-5, Y47G7B.2, W06D4.3,
ensh-1, T20F5.5, cyp-13A1, F56C11.5, C15F1.5, ztf-16, F25B3.4, best-15, C18E3.3, dog-1, irld-1, ent-2, C03B1.14, C35D10.8, Y6E2A.5, nhr-256, Y56A3A.30, etfm-1, F07H5.10, orc-5, T24E12.11, D1005.2, K09C4.7, C31C9.7, lin-32,
T25G12.11, F23D12.10, K03H1.7, F54D10.5, Y39B6A.42, ptr-8, irld-21, cye-1, dscc-1, fkb-7, C16C10.9, M79.2, cyp-33E2, R10E4.3, F13A2.1, hasp-1, F17A2.13, ZC84.6, ocam-1, srz-85, nhr-208, F36D3.1, Y41D4B.17, F34D10.9, col-101,
sdz-27, nrf-6, ckb-3, sdz-1, math-44, msh-4, Y6E2A.4, syp-3, F32H2.11, nhr-25, rad-51, F13A2.5, F54H12.5, spr-3, T19B10.5, C06E2.5, Y75B8A.23, F32E10.5, pola-1, F59E11.7, C43E11.5, che-14, pif-1, C09D4.6, mig-21,
try-12, dex-1, skpt-1, F14H12.8, tipn-1, T05A8.8, Y59E1B.1, W01C9.1, Y38H6C.16, glna-1, T04A6.3, ZK1053.2, nhr-162, F09F7.5, C24H10.3, T12G3.4, Y42H9AR.2, C16D2.1, dsl-6, rmh-2, mus-101, nhr-206, lam-3, fbxa-72, cpg-24,
F19B10.5, Y39G10AL.1, F16B12.7, sep-1, C56E6.2, ndx-2, K03H9.3, Y39A1A.2, ZK616.2, oac-7, Y82E9BR.1, C29F9.6, brc-1, ZC308.4, W04A8.1, Y39E4B.5, W01A11.1, cdk-2, cyd-1, try-11, T05A8.7, ZK930.4, Y48A6C.1, C50H2.4, F20G4.2,
K07A1.13, F13A2.2, spe-46, Y53F4B.9, T22B2.3, mnm-2, T24D5.3, pals-31, taf-6.1, F32D1.8, F14F8.14, taf-11.2, cul-6, C27A12.4, T10B5.2, F56H11.6, F26F4.8, hil-6, F25E5.5, fbxa-83, Y6B3B.1, cutl-14, csc-1, C23G10.1, C50D2.10,
F15D4.5, hpr-9, sago-2, nhr-111, W03A5.2, acdh-5, K08F4.3, F20D6.9, gst-16, set-12, F56H11.2, C55C3.1, jmjd-3.2, W09D6.1, H27M09.5, T22C8.4, mter-4, sprp-4, inx-8, C10A4.1, sex-1, chaf-2, gpr-2, nhr-211, T13F2.6,
D2096.12, ZK930.5, nhr-177, fbxa-69, ptd-2, metl-6, abhd-5.1, nhr-271, nnt-1, T16H12.2, sto-1, scc-1, csa-1, C39B10.3, his-38, Y113G7B.15, F19B10.4, C10A4.3, glp-1, ZK688.7, F56D2.2, lem-4, T06G6.4, T12G3.2, F12E12.6,
mom-1, T02H6.9, fbxa-11, F22E5.13, K05C4.3, cyp-34A5, xpo-2, W01A8.2, mre-11, rpn-6.2, C07H6.9, gyg-2, M02D8.3, ZK795.2, gpa-8, nhr-194, cku-80, mpst-3, Y41D4B.6, nonu-1, C03B1.4, C07D10.5, nhr-67, T02E1.8, gpa-9,
T24E12.3, fem-3, com-1, ZK250.2, igdb-3, C29E4.15, F54B11.8, sago-1, C03B1.3, fbxa-189, mcm-2, rml-5, ceeh-1, Y54G2A.40, Y82E9BR.17, F42C5.4, mes-4, F13A2.9, Y54F10BM.13, F19D8.2, T16G12.9, pig-1, F53C3.7, R07E5.6, zif-1,
C06B8.7, trpa-1, pold-2, lep-5, dzpr-1, K07F5.12, F32D1.7, Y119C1B.1, C07B5.6, fkh-6, plc-3, cyp-13A2, frpr-1, fbxc-39, enu-3.6, C25F9.2, mboa-3, ari-1.3, cog-1, B0432.8, C30G7.5, tbx-9, ceh-89, R07E5.5, srsx-7,
clh-3, drl-1, pals-26, T14F9.2, decr-1.2, F31D5.6, C04H5.7, C44B7.11, tnsl-1, wdr-5.3, C29G2.2, gad-2, lin-29, fbxc-42, nhr-170, fbxb-101, T24E12.10, F34H10.4, H09G03.1, sdc-3, ZK930.6, cdc-7, R11H6.4, B0238.9, lido-6,
B0454.6, mut-14, fbxc-36, fbxa-120, pri-1, lpd-2, ceh-75, rrf-2, mcm-10, nhr-148, tcab-1, nhr-263, M03C11.6, Y39H10B.2, Y75B8A.33, xtr-2, F58E2.4, nhr-144, F19B10.10, C48B4.8, pes-7, oct-2, T13G4.5, R06C7.6, Y43D4A.5,
C02F5.10, tag-52, Y37A1A.4, pos-1, sld-2, msh-6, duxl-1, F14H12.7, Y106G6A.4, phf-31, clc-2, C06E1.1, arg-1, mam-2, F16B12.4, fbxa-2, fax-1, C44C10.5, tmem-135, afmd-2, mes-1, zwl-1, mod-5, F14F9.4, sup-35,
gtnt-51, W03F9.4, F28H1.1, dhps-1, fbxc-40, ptr-12, mct-6, nhr-286, nhr-60, set-32, atg-10, F21G4.1, ZC239.5, mbtr-1, his-42, rsa-2, swt-4, dsl-5, C36B7.4, D1005.4, fbxc-51, msh-2, C10A4.7, Y69A2AR.19, efhd-1,
Y46G5A.8, pals-27, ham-1, Y111B2A.27, sbp-1, ZK1053.4, M05D6.9, H16D19.4, Y8A9A.4, nhr-76, Y41D4B.15, C29F9.5, pyr-1, polg-1, F12E12.12, orc-3, lsy-12, W06D11.1, sir-2.3, T04A6.2, B0432.9, kin-32, crn-4, T04D3.1, ceh-83,
twk-1, Y48G1A.1, col-81, col-71, T05H10.4, sdz-12, fbxb-45, T20B12.4, C14C11.2, cyp-34A6, psf-2, gem-4, F14B8.6, nhr-2, ZK899.2, F19B2.6, T09B9.4, ceh-8, gbh-1, spe-21, ces-2, C03C10.2, T03F1.6, Y87G2A.2, C37H5.14,
K02E10.6, F01G4.4, Y69A2AR.28, T10E9.8, T28F4.3, F55B12.10, gpn-1, ptr-25, unc-84, twk-5, kri-1, hcp-6, ced-3, C39B5.2, ifas-1, K02E7.6, srg-34, ins-37, lin-46, col-63, F47B10.9, agns-1, srlf-27, C17E4.11, C18H9.5,
C06E4.8, ceh-22, fbxa-115, fncm-1, T06G6.5, F23C8.7, F48F7.3, hlb-1, K08C7.4, F44A6.3, sid-1, H01M10.2, nefr-1, F25B3.5, R03H10.6, F42C5.3, abts-4, ect-2, arrd-21, twk-22, Y56A3A.33, srsx-6, srsx-25, Y62H9A.1, B0303.14,
Y47D3A.1, fbxa-179, chtb-2, B0432.10, Y46G5A.7, H05L14.2, fbxc-52, Y4C6B.1, chk-1, pugs-9, mlc-7, D1086.3, lin-26, rgs-11, nhr-195, srr-2

Structure: gon_male_dtc posterior
Distal tip cell, inhibits meiosis in nearby germ cells, posterior.
Identifier: WBbt:0005063
Parent terms: is a male distal tip cell
